renal tubule morphogenesis
Homo sapiens, Gene Ontology annotations

The process in which the renal tubule is generated by specification of cell fate, through the maintenance of cell polarity, regulated cell proliferation and morphogenetic cell rearrangements, shape changes and growth. A renal tubule is a tube that filters, re-absorbs and secretes substances to rid an organism of waste and to play a role in fluid homeostasis.

Identifier: GO:0061333
Parent terms: is a epithelial tube morphogenesis; part of renal tubule development
Child terms with annotated genes: nephron tubule morphogenesis (42); epithelial cell proliferation involved in renal tubule morphogenesis (2)
Aspect: biological process
Evidence codes: IEA electronic annotation; IMP mutant phenotype; ISS sequence or structural similarity

Genes annotated directly (4):
- COL4A1 (collagen type IV alpha 1 chain): involved in, IMP PMID:18160688
- MEF2C (myocyte enhancer factor 2C): involved in, ISS
- MTSS1 (MTSS I-BAR domain containing 1): involved in, ISS
- PKD2 (polycystin 2, transient receptor potential cation channel): involved in, ISS; IEA

Further genes annotated to more specific terms (41):
BMP2, BMP4, CITED1, FGF1, FGF2, FOXD1, GATA3, GDNF, GPC3, GREM1, HES1, HES5, HOXA11, HOXD11, HS3ST3A1, HS3ST3B1, IRX1, IRX2, IRX3, KIF26B, KLHL3, LGR4, LHX1, MYC, NOG,
NPNT, OSR1, PAX2, PAX8, PKD1, SALL1, SHH, SIX1, SOX8, SOX9, TACSTD2, TCF21, TMEM59L, WNK4, WNT11, WT1
